GOMF_RNA_NUCLEASE_ACTIVITY
Homo sapiens, MSigDB 2026.2.Hs, GO molecular function

RNA nuclease activity

Exact source: GO:0004540

Members (125):
NOCT, DIS3, CNOT2, KHNYN, PIWIL4, USB1, RPP30, PIWIL3, EXOSC7, AGO3, DCP2, ERI1, ZC3H12D, EXD2, PNPT1, RNASE3, SLFN12, LACTB2, LAS1L, N4BP1, AZGP1, RCL1, RNASEK, PNLDC1, STK31,
AGO2, SWT1, POP5, RNASE1, MYG1, HELZ2, CNOT6L, NUDT12, XRN2, ISG20L2, EXOG, EXOSC5, PPP1R8, DIS3L, DICER1, NUDT16, PRORP, TOE1, RNASEL, DCPS, ELAC2, POP1, FEN1, POP7, INTS11,
PAN2, RPP38, SUPV3L1, RPP21, MBLAC1, ZC3H12B, POP4, PDE12, RNASEH1, EXO1, MARF1, ERN2, NOB1, ANG, SLFN13, PAN3, PIWIL2, AGO4, XRN1, SMG6, ENDOU, NYNRIN, EXOSC4, ERI3, RNASE2,
CNOT6, ENDOG, ANKZF1, RPP25, RNASET2, PARN, SLFN12L, APEX1, SLFN14, REXO2, EXOSC2, ELAC1, CNOT1, ZC3H12C, ZC3H12A, RIDA, RNASE6, ENDOV, RPP40, ISG20, RNASE4, PIWIL1, ERI2, PLD3, TSEN2,
ERN1, DROSHA, CNOT8, DIS3L2, POLRMT, RPPH1, SND1, EXOSC10, RNASE7, DBR1, PLD6, CNOT7, SLFN5, RNASEH2A, EXOSC3, SAMHD1, RPP14, TSEN34, FASTKD5, CPSF3, TSNAX, PLD4, EXOSC9, YBEY, RNASE8
